protoporphyrinogen oxidase activity
Pseudomonas aeruginosa PAO1, Gene Ontology annotations

Catalysis of the reaction: protoporphyrinogen IX + 3 acceptor = protoporphyrin IX + 3 reduced acceptor.

Identifier: GO:0070818
Parent terms: is a oxidoreductase activity, acting on the CH-CH group of donors
Aspect: molecular function
Evidence codes: IEA electronic annotation

Genes annotated directly (1):
- PA0661 (hypothetical protein): enables, IEA
